Organism: Homo sapiens
Source: Harmonizome dataset TargetScan Predicted Conserved microRNA Targets
Set type: microRNA
Association: target gene-microRNA associations predicted using conserved miRNA seed sequences
Measurement: association by computational motif search

Genes (224):
CCDC82, GRPEL2, CERS2, MIB1, CLASP1, WIPI1, SLF1, BZW1, SMG1, RAD51D, SAMD12, NSUN7, SPRY3, DBN1, ABHD13, RBMS2, TM4SF20, ATF7, ATPSCKMT, RAD23B, CYRIB, AGK, RBM47, SOX2, FAM177B,
FMNL2, ENHO, CLPB, SEMA3A, VGLL3, TTC19, ZMAT3, FGF23, KCTD15, FRS2, GAS2L1, DNAJB12, SOX11, EML4, LRRC15, NONO, DEK, NAPB, TBC1D32, LMO4, CDK14, ICE2, SLITRK3, ST8SIA2, HIPK3,
RBM24, RAB6A, JMY, CAVIN4, UGCG, CHMP2B, UBE2G1, KCNB2, ELMOD1, KLHL12, CKAP5, GPR22, SNX11, C18orf63, UBN1, RYBP, BTG1, RBMS3, CAMTA1, VAPA, TUSC3, LENG9, RABGEF1, RNASE13, TCF4,
ETF1, PLPPR5, BNC2, CAMSAP2, RASSF3, FHIP2B, SPRED1, AFF4, SMG7, GLYR1, DPYSL2, SGTB, LIMCH1, OSGIN2, ARK2C, CACNG3, RAB5B, HNRNPUL1, SRF, RNF170, TENM2, ATXN7L1, PTF1A, RUNX1, BLTP3A,
SOCS3, DLEU7, PHC3, ADARB2, CALD1, ARHGEF7, NMNAT2, BRINP3, PPP1CB, CEP41, PPP1R16B, ANKRD17, SS18, CSNK1G1, CEP350, THAP10, CD47, MAML1, USP9X, GPX6, BDNF, RFX1, FKBP7, USP34, PANK3,
LRRC7, RRAGD, COPS2, LSM12, MTURN, CDH6, TRA2B, ZIC4, SALL1, KCNIP3, BACH1, VLDLR, SERTM1, ANTXR1, SLC25A53, MED13L, MRTFB, COLGALT2, MAF, GPR61, APBB2, PMEPA1, ADAMTS17, VEPH1, SPOPL,
ANKRD50, TRIM13, DUSP4, DOK6, CDC14B, FAM135B, JPH3, GOSR2, CCDC88A, NFIB, IPO9, KLF12, DOC2A, MED13, FTO, SYNCRIP, FZD3, ZSWIM6, IL6R, CHTF8, CNBP, IRS2, MEGF9, PCDH19, ZIC1,
TNRC6B, FGF9, ERG, MTDH, SLC1A2, FGD1, ADD1, TMEM26, NEUROD2, TPRG1, RGS14, EBF1, LBH, EPM2AIP1, JADE1, KCNN3, SERTAD2, CFL2, GID4, SLC9A1, HMGCLL1, NFYA, DNAL1, NTRK3, PCDH17,
INO80D, CCNJ, KCNK10, SREK1IP1, LGALS8, RALGPS1, EIF5A2, BRWD3, MR1, KIAA0040, TMEM135, SHANK2, HIPK2, CALN1, TENM4, TAOK1, QKI, SEZ6L, LRP6, SCN4B, SYT2, KY, SDK2, CBL

Set: hsa-miR-4659a-5p
Link: http://www.targetscan.org/cgi-bin/targetscan/vert_70/targetscan.cgi?mirg=hsa-miR-4659a-5p
